Gene list: enzyme activity reduced WBPhenotype:0000124
Species: Caenorhabditis elegans
Database: WormEnrichr library RNAi Phenotypes WormBase 2018
Set type: genes associated with a phenotype

Genes (24):
gspd-1, gst-10, gst-8, mtm-3, apy-1, C35D10.17, atgl-1, gst-5, daf-16, ftt-2, cdc-48.3, M117.3, gst-6, gst-7, pop-1, gst-24, par-5, mtm-1, nuc-1, uggt-1, F56A4.3, sir-2.1, cox-4, cox-5A
